CEP290 (Homo sapiens): relations recorded in curated interaction databases

CEP290 interacts with AHCY (IntAct/BioGRID) [PMID 26638075]; AK2 (IntAct/BioGRID) [PMID 26638075]; AKAP12 (IntAct/BioGRID) [PMID 26638075]; ANP32A (IntAct/BioGRID) [PMID 26638075]; APEX1 (BioGRID) [PMID 28986522]; ARPC3 (IntAct/BioGRID) [PMID 26638075]; BBLN (IntAct/BioGRID) [PMID 25416956, 32296183]; BBS1 (IntAct) [PMID 25552655]; BBS10 (IntAct) [PMID 25552655]; BBS2 (IntAct) [PMID 25552655]; BBS4 (IntAct) [PMID 18772192, 25552655]; BBS5 (IntAct) [PMID 25552655]; BBS7 (IntAct) [PMID 25552655]; BBS9 (IntAct) [PMID 25552655]; BCAP31 (IntAct/BioGRID) [PMID 26638075]; BCAR1 (IntAct) [PMID 28007913]; BMI1 (IntAct) [PMID 34316702]; CALM1 (IntAct/BioGRID) [PMID 23446637, 26638075, 27173435, 33961781, 35271311]; CALM2 (IntAct/BioGRID) [PMID 18694559, 23446637, 26638075, 27173435, 33961781, 35271311]; CALM3 (IntAct/BioGRID) [PMID 23446637, 26638075, 27173435, 33961781, 35271311]; CAMSAP2 (BioGRID) [PMID 34079125]; CAND1 (IntAct/BioGRID) [PMID 26638075]; CC2D2A (BioGRID) [PMID 18950740]; CCDC13 (IntAct) [PMID 24816561]; CCDC138 (IntAct/BioGRID) [PMID 26638075].
CEP290 interacts with CCDC14 (IntAct/BioGRID) [PMID 26496610, 34079125]; CCDC61 (IntAct/BioGRID) [PMID 26638075]; CCDC77 (IntAct/BioGRID) [PMID 26638075]; CCDC8 (BioGRID) [PMID 24711643]; CCP110 (IntAct/BioGRID) [PMID 18694559, 21620453, 22261722, 22441691, 24421332, 26638075]; CDC14A (IntAct/BioGRID) [PMID 27880917]; CDC5L (IntAct) [PMID 31413325]; CDK5RAP2 (IntAct) [PMID 35709258]; CDKN1A (BioGRID) [PMID 23443559]; CEP104 (IntAct/BioGRID) [PMID 26638075]; CEP128 (IntAct/BioGRID) [PMID 26638075]; CEP131 (IntAct/BioGRID) [PMID 24816561, 26638075]; CEP135 (IntAct/BioGRID) [PMID 26496610, 34079125]; CEP162 (IntAct/DIP/BioGRID) [PMID 23644468, 26638075]; CEP170 (IntAct/BioGRID) [PMID 26638075]; CEP20 (IntAct/BioGRID) [PMID 26638075]; CEP350 (IntAct/BioGRID) [PMID 26638075]; CEP43 (IntAct/BioGRID) [PMID 26496610, 26638075]; CEP57 (BioGRID) [PMID 23443559]; CEP72 (IntAct/BioGRID) [PMID 26638075]; CEP76 (IntAct/BioGRID) [PMID 21620453, 22441691, 23443559, 24421332, 26638075]; CEP97 (IntAct/BioGRID) [PMID 21620453, 22441691, 24421332, 26638075]; CETN1 (IntAct) [PMID 18694559]; CFAP410 (IntAct/BioGRID) [PMID 26638075]; CFTR (IntAct) [PMID 36012204].
CEP290 interacts with CHTOP (IntAct/BioGRID) [PMID 26638075]; CREBBP (BioGRID) [PMID 32238831]; CSNK1E (IntAct/BioGRID) [PMID 26638075]; CSPP1 (IntAct/BioGRID) [PMID 26638075]; CSTPP1 (IntAct/BioGRID) [PMID 26638075]; CYB5R3 (IntAct/BioGRID) [PMID 26638075]; DCTN1 (BioGRID) [PMID 34079125]; DDX47 (IntAct/BioGRID) [PMID 26638075]; DISC1 (BIND/IntAct) [PMID 14623284, 31413325]; DTNBP1 (IntAct/BioGRID) [PMID 26186194, 28514442, 33961781]; ECH1 (IntAct/BioGRID) [PMID 26638075]; EMG1 (IntAct/BioGRID) [PMID 26638075]; ESR1 (BioGRID) [PMID 23576398]; EZH2 (BioGRID) [PMID 27634302]; FAXC (BioGRID) [PMID 33961781]; FKBP4 (IntAct/BioGRID) [PMID 26638075]; FOXA1 (BioGRID) [PMID 30572598]; FTL (BioGRID) [PMID 33961781]; GBA1 (BioGRID) [PMID 34644545]; GPATCH1 (IntAct/BioGRID) [PMID 26638075]; GRB14 (BIND) [PMID 14623284]; GYS1 (IntAct/BioGRID) [PMID 26638075]; H2AC14 (IntAct/BioGRID) [PMID 30021884]; H2BC12L (IntAct/BioGRID) [PMID 30021884]; H2BC9 (IntAct/BioGRID) [PMID 30021884].
CEP290 interacts with H3-4 (IntAct/BioGRID) [PMID 30021884]; H4C1 (BioGRID) [PMID 30804502]; H4C11 (BioGRID) [PMID 30804502]; H4C12 (BioGRID) [PMID 30804502]; H4C13 (BioGRID) [PMID 30804502]; H4C14 (BioGRID) [PMID 30804502]; H4C15 (BioGRID) [PMID 30804502]; H4C16 (BioGRID) [PMID 30804502]; H4C2 (BioGRID) [PMID 30804502]; H4C3 (BioGRID) [PMID 30804502]; H4C4 (BioGRID) [PMID 30804502]; H4C5 (BioGRID) [PMID 30804502]; H4C6 (BioGRID) [PMID 30804502]; H4C8 (BioGRID) [PMID 30804502]; H4C9 (BioGRID) [PMID 30804502]; HAUS1 (IntAct/BioGRID) [PMID 26638075]; HAUS3 (IntAct/BioGRID) [PMID 26638075]; HAUS4 (IntAct/BioGRID) [PMID 26638075]; HAUS6 (IntAct/BioGRID) [PMID 26638075]; HAUS7 (IntAct/BioGRID) [PMID 26638075]; HAUS8 (IntAct/BioGRID) [PMID 26638075]; HERC2 (IntAct/BioGRID) [PMID 26638075]; HMGN1 (IntAct/BioGRID) [PMID 26638075]; HNF4A (BIND) [PMID 14988562]; HOOK2 (IntAct) [PMID 34882091].
CEP290 interacts with HSPA5 (BioGRID) [PMID 36042349]; HYPK (BioGRID) [PMID 23272104]; IQCB1 (IntAct/BioGRID) [PMID 18723859, 21565611, 23446637, 25552655, 26638075, 27173435 and 3 more]; ISOC1 (IntAct/BioGRID) [PMID 26638075]; KATNIP (IntAct) [PMID 26714646]; KDELR2 (IntAct/BioGRID) [PMID 26638075]; KIAA0586 (IntAct) [PMID 24421332]; KIAA0753 (IntAct/BioGRID) [PMID 26638075]; KIAA1328 (IntAct/BioGRID) [PMID 32296183]; KIF14 (IntAct/BioGRID) [PMID 26638075]; KIF7 (IntAct/BioGRID) [PMID 26638075]; KLHL3 (BioGRID) [PMID 33961781]; KRT18 (BioGRID) [PMID 34079125]; KRT19 (BioGRID) [PMID 34079125]; LATS1 (BioGRID) [PMID 34079125]; LDHA (IntAct/BioGRID) [PMID 26638075]; LGALS3BP (IntAct/BioGRID) [PMID 26496610]; LRRC49 (IntAct/BioGRID) [PMID 26638075]; LUZP1 (IntAct/BioGRID) [PMID 26638075]; LZTS2 (IntAct/BioGRID) [PMID 28514442, 33961781]; MAPK10 (IntAct/BioGRID) [PMID 20936779]; MAPRE1 (IntAct/BioGRID) [PMID 26638075]; MCC (BioGRID) [PMID 33961781]; MCM7 (IntAct/BioGRID) [PMID 26186194, 28514442, 33961781]; MED4 (IntAct/BioGRID) [PMID 25281560, 26638075].
CEP290 interacts with MIB1 (IntAct/BioGRID) [PMID 26638075]; MIF (IntAct/BioGRID) [PMID 26638075]; MKRN2 (BioGRID) [PMID 32460013]; MPHOSPH9 (IntAct/BioGRID) [PMID 26638075]; MTPN (IntAct/BioGRID) [PMID 26638075]; NAP1L2 (BioGRID) [PMID 33961781]; NDC80 (BioGRID) [PMID 34079125]; NEDD1 (IntAct/BioGRID) [PMID 26638075, 33961781]; NEK1 (IntAct/BioGRID) [PMID 26638075]; NEURL4 (IntAct/BioGRID) [PMID 22261722, 26638075, 29426014]; NHLRC2 (BioGRID) [PMID 31594818]; NIN (BioGRID) [PMID 28718761]; NINL (BioGRID) [PMID 28718761]; NME7 (IntAct/BioGRID) [PMID 26638075]; OFD1 (IntAct/BioGRID) [PMID 26638075]; PAWR (IntAct/BioGRID) [PMID 26638075]; PCM1 (IntAct/BioGRID) [PMID 18772192, 24421332, 26638075, 34079125]; PCNT (IntAct/BioGRID) [PMID 18694559, 26638075]; PEG10 (IntAct/BioGRID) [PMID 26186194, 28514442, 33961781]; PGD (IntAct/BioGRID) [PMID 26638075]; PIBF1 (IntAct/BioGRID) [PMID 26638075]; PICK1 (IntAct/BioGRID) [PMID 32296183]; PLP2 (IntAct/BioGRID) [PMID 26638075]; PMPCB (IntAct/BioGRID) [PMID 26638075]; PNMA2 (IntAct/BioGRID) [PMID 26638075, 33961781].
CEP290 interacts with POC5 (IntAct) [PMID 30845169]; POLR3H (BioGRID) [PMID 33961781]; PPP1R15A (IntAct) [PMID 29109149]; PRNP (BioGRID) [PMID 36543142]; PTGES3 (IntAct/BioGRID) [PMID 26638075]; PTPRR (BioGRID) [PMID 26638075]; RAB2A (IntAct/BioGRID) [PMID 26638075]; RAB8A (IntAct) [PMID 18694559]; RET (BioGRID) [PMID 26638075, 34079125]; RNF123 (BioGRID) [PMID 29676528]; RPGR (IntAct) [PMID 26936822]; SASS6 (BioGRID) [PMID 34079125]; SLC16A11 (IntAct) [PMID 28666119]; SQSTM1 (BioGRID) [PMID 30581152]; SREK1 (IntAct/BioGRID) [PMID 26638075]; SSBP1 (IntAct/BioGRID) [PMID 26638075]; SSX2IP (IntAct/BioGRID) [PMID 26638075]; SUPT5H (IntAct/BioGRID) [PMID 26638075]; SUZ12 (BioGRID) [PMID 27634302]; TARDBP (IntAct/BioGRID) [PMID 26638075]; TBC1D31 (IntAct/BioGRID) [PMID 26638075]; TCHP (IntAct/BioGRID) [PMID 26638075]; TPGS1 (IntAct/BioGRID) [PMID 26638075]; TPTE2 (IntAct/BioGRID) [PMID 27880917]; TRIM36 (BioGRID) [PMID 34079125].
CEP290 interacts with TRIM52 (BioGRID) [PMID 33961781]; TTC3 (IntAct) [PMID 35914814]; TTC8 (IntAct) [PMID 25552655]; TUBA1A (IntAct) [PMID 27291054]; TUBB3 (IntAct) [PMID 27291054]; UBA1 (IntAct/BioGRID) [PMID 26638075]; USO1 (IntAct/BioGRID) [PMID 26638075]; USP9X (BioGRID) [PMID 30584065]; WDR83 (IntAct/BioGRID) [PMID 26638075]; WRAP73 (IntAct/BioGRID) [PMID 26638075]; YWHAH (IntAct/BioGRID) [PMID 26638075]; ZNF423 (IntAct/BioGRID) [PMID 22863007].
CEP290 is in a complex with CC2D2A (CORUM) [PMID 18950740]; CCP110 (CORUM) [PMID 18694559]; IQCB1 (IntAct/CORUM) [PMID 14681455, 23446637, 28401750].